Organism: Rattus norvegicus
Source: Reactome, Enrichment Map gene sets
Note: members projected from human orthologs

Genes (62):
- Aaas (aladin WD repeat nucleoporin)
- AC109542.1
- Ago1 (argonaute RISC component 1)
- Ago2 (argonaute RISC catalytic component 2)
- ENSRNOG00000062927
- ENSRNOG00000066901
- H2ab2 (H2A.B variant histone 2)
- H2ac10 (H2A clustered histone 10)
- H2ac18 (H2A clustered histone 18)
- H2ac4 (H2A clustered histone 4)
- H2aj (H2A.J histone)
- H2ax (H2A.X variant histone)
- H2az2 (H2A.Z variant histone 2)
- H2bc1 (H2B clustered histone 1)
- H2bc12 (H2B clustered histone 12)
- H2bc27 (H2B clustered histone 27)
- H3c15 (H3 clustered histone 15)
- H3f3b (H3.3 histone B)
- H4c1 (H4 clustered histone 1)
- Hist1h2bc
- Hist1h2bo (histone cluster 1 H2B family member O)
- Hist1h2bq (histone cluster 1 H2B family member Q)
- Ipo8 (importin 8)
- LOC120098305 (DNA-directed RNA polymerases I, II, and III subunit RPABC3-like)
- Ndc1 (NDC1 transmembrane nucleoporin)
- Nup107 (nucleoporin 107)
- Nup133 (nucleoporin 133)
- Nup153 (nucleoporin 153)
- Nup155 (nucleoporin 155)
- Nup160 (nucleoporin 160)
- Nup188 (nucleoporin 188)
- Nup205 (nucleoporin 205)
- Nup210 (nucleoporin 210)
- Nup214 (nucleoporin 214)
- Nup35 (nucleoporin 35)
- Nup37 (nucleoporin 37)
- Nup42 (nucleoporin 42)
- Nup43 (nucleoporin 43)
- Nup50 (nucleoporin 50)
- Nup54 (nucleoporin 54)
- Nup58 (nucleoporin 58)
- Nup62 (nucleoporin 62)
- Nup85 (nucleoporin 85)
- Nup88 (nucleoporin 88)
- Nup93 (nucleoporin 93)
- Nup98 (nucleoporin 98 and 96 precursor)
- Polr2a (RNA polymerase II subunit A)
- Polr2b (RNA polymerase II subunit B)
- Polr2c (RNA polymerase II subunit C)
- Polr2d (RNA polymerase II subunit D)
- Polr2e (RNA polymerase II, I and III subunit E)
- Polr2f (RNA polymerase II, I and III subunit F)
- Polr2g (RNA polymerase II subunit G)
- Polr2i (RNA polymerase II subunit I)
- Polr2j (RNA polymerase II subunit J)
- Pom121 (POM121 transmembrane nucleoporin)
- Rae1 (ribonucleic acid export 1)
- Ran (RAN, member RAS oncogene family)
- Ranbp2 (RAN binding protein 2)
- Sec13 (SEC13, nuclear pore and COPII component)
- Tnrc6a (trinucleotide repeat containing adaptor 6A)
- Tpr (translocated promoter region, nuclear basket protein)

Pathway: Transcriptional regulation by small RNAs
Identifier: R-RNO-5578749.1
